Organism: Rattus norvegicus
Source: miEAA, GO Annotations indirect mature

microRNAs (1):
- rno-miR-127-3p

microRNA set: regulation of cytokine production (GO:0001817)
